Set: Brain - Putamen (Basal Ganglia) Male 70-79
Species: Homo sapiens
Database: Enrichr library GTEx Tissues V8 2023
Set type: genes expressed above or below average in a tissue or tissue sample
Resource: https://gtexportal.org/home/

Up-regulated or higher (100):
ADORA2A, ALDH7A1, AMBN, ANKRD34B, ANO3, ARPP19, ARPP21, BCR, C1QTNF4, C6orf141, CACNG4, CHAT, CNDP1, CNMD, COCH, CORT, CPLX1, CTXN1, CYP46A1, DACT2, DGKB, DLX6, DRD1, DRD2, ENTPD3,
ETNPPL, EYA1, FBXL16, GBX2, GNG7, GPR143, GPR151, GPR52, GPR6, GPR88, GRM3, HCN2, HEPACAM, HPCA, HRH3, HS3ST5, HTR1D, HTR6, JAKMIP1, KCNF1, KCNH4, KCTD17, KIRREL3, LGI1, LINGO3,
LIX1, LRRC10B, LRRC3B, LRRTM1, LRTM2, MAPK4, MC4R, METRN, MT3, NCDN, NGEF, NRGN, OLIG2, ONECUT2, OPALIN, OR7C2, OTOF, PCP4, PDE10A, PDE1B, PENK, PPP1R1B, PPP3CA, PRR7, PTPN5,
RASD2, RESP18, RGS14, RGS20, RGS9, RLBP1, RPRML, SCN4B, SIX3, SLC18A3, SLC25A23, SLC39A12, SOWAHA, SP9, SPEF1, ST8SIA3, SYNDIG1L, SYT5, TAC1, TMEM158, TPBGL, TRIM77, TUBB2B, VAX1, YJEFN3
